Longest period spent worried or anxious 20420 raw
Homo sapiens, Enrichr library UK Biobank GWAS v1

Set type: genes mapped to variants associated with a trait
Resource: https://www.ukbiobank.ac.uk/tag/gwas/

Genes (295):
AASDHPPT ABCG1 ABLIM2 ACSL1 ADAM23 ADAMTS16 ADAMTS20 ADAMTSL1 ADD3 ADGRE1 ADGRG4 ADGRV1 ADPRH AGAP1 AJAP1 AMER2 AMOTL1 APBB2 ARHGAP42 ARHGEF6 ARL3 ATG10 ATP10B ATP11A ATP2B1
ATP6V1H BMP10 BRINP1 C12orf42 C5orf63 CALML5 CAMK1 CASK CCDC85A CCNH CCSER2 CDH13 CDH9 CDK14 CDRT15P3 CELF2 CEP85L CFAP74 CHCHD3 CHCHD5 CHRM2 CHRM3 CNTN4 CNTN5 COPS7A
COXFA4 CPNE4 CPVL CRABP1 CRACD CSMD1 CTNNA1 CXCR3 CXCR4 CYP20A1 CYYR1 DAB2 DCAF12L2 DIAPH2 DMD DNAH9 DRD2 DTHD1 EDA EDN3 EFHC2 EIF2AK1 EIF3H ELAC2 EMCN
EMID1 ENOX1 ENPP3 EP300 EPB41L4B EPG5 EPHA6 EPHB1 ERBB4 ERCC5 ETS1 EXT1 FAM204A FBXW10 FEV FHIT FMN1 FRG1 FRMD4A FRMPD4 FSHR FUT8 GASK1B GLB1 GLDC
GPAM GPR37 GRAMD2A GRIK2 GRIN2A GRK5 GRM7 HACE1 HMGXB4 HNF4G HPDL HS3ST4 HS6ST3 IDH1 IFNG INSYN1 IQCJ-SCHIP1 IRS2 ITPK1 KCNIP4 KCTD12 KIAA1217 KIAA1328 KLF12 KLHDC7A
KRR1 LACC1 LASP1 LCN12 LCORL LCP1 LINGO1 LRP1B MACC1 MACF1 MAGI2 MAN1A2 MAP3K7 MARCHF11 MATN1 MCFD2 MCTP1 MEF2C MEF2D METRNL MICU3 MINDY4 MITF MND1 MPHOSPH6
MPP7 MPPE1 MTCL1 MTPN MUC19 MUSK MYO1B MYO1E MYT1L NAALADL2 NAV2 NDN NFAM1 NFIB NKX6-1 NLRP13 NR5A1 NUP153 NXPH1 OFCC1 OPRM1 OSBPL1A PAG1 PAPPA PARVB
PCLO PDE10A PDZRN4 PEX2 PGR PHF14 PIK3C2G PLA2G4A PLXDC2 PLXNA2 PMFBP1 POLR3B POSTN PPARGC1A PPP1R8 PPP2R1B PRELID2 PRKAG2 PRMT6 PROK2 PRRX1 PTGER3 PTGER4 PTPRD PTPRE
PTPRG PUDP QPCTL QTMAN RALYL RANBP6 RBFOX2 RBM15 RBMS3 RBPMS RERGL RGS18 RHPN2 RNF180 ROBO1 ROBO2 RPA3 RPAP3 RPS6KA2 RPTOR RTP4 S1PR3 SALL3 SARAF SEL1L3
SEMA5A SEMA6A SEPHS1 SFMBT2 SHANK2 SHB SIGLEC1 SKA1 SLC16A7 SLC25A21-AS1 SLC35F3 SLCO1B1 SLITRK2 SMAD2 SNRPE SORCS1 SOX6 SPSB4 SRPRA ST20-AS1 ST8SIA1 STK32A SUCLG2 SYMPK SYNPO
SYT1 TAF4B TAFA1 TAS2R10 TBC1D32 TENM1 TENM4 TENT5A THRA THSD7B TKFC TLR4 TMCO5A TMEM132D TMEM161B TMEM217 TMEM252 TMOD1 TMPRSS11E TMTC2 TNFRSF21 TOB1 TP63 TPRX1 TRAK2
TRH TRIM32 TSHZ2 TTLL7 URI1 VSTM2A WASF1 WBP1 WNT5A YPEL2 ZC3H12A ZC3H12D ZFHX3 ZIC4 ZMYM1 ZNF254 ZNF423 ZNF726 ZNF99 ZRANB1
